Organism: Homo sapiens
Source: Harmonizome dataset GeneSigDB Published Gene Signatures
Set type: PubMedID
Association: gene-PubMedID associations by PubMedID of publication reporting gene signature
Measurement: association by data aggregation

Genes (10):
ANPEP, BMP5, CDKN2B, IGHM, IGLL1, MALL, MT3, PDGFB, SPIB, UGT2B15

Set: 15307139-Table2b
Study: PMID:15307139
Link: http://genesigdb.org/genesigdb/signaturedetail.jsp?signatureId=15307139-Table2b
